# SPAG9

Organism: Homo sapiens
Source: miEAA, NPInter precursor

microRNAs (2):
- hsa-mir-6807
- hsa-mir-29c
